Organism: Homo sapiens
Source: miEAA, GO Annotations indirect mature

microRNAs (535):
hsa-let-7a-2-3p, hsa-let-7a-5p, hsa-let-7b-5p, hsa-let-7c-5p, hsa-let-7d-3p, hsa-let-7f-2-3p, hsa-let-7f-5p, hsa-let-7g-3p, hsa-miR-100-5p, hsa-miR-103a-3p, hsa-miR-106a-3p, hsa-miR-106a-5p, hsa-miR-106b-5p, hsa-miR-10a-5p, hsa-miR-1185-1-3p, hsa-miR-1185-2-3p, hsa-miR-1205, hsa-miR-1206, hsa-miR-122-5p, hsa-miR-1238-5p, hsa-miR-124-3p, hsa-miR-1247-3p, hsa-miR-125b-5p, hsa-miR-1260b, hsa-miR-1262,
hsa-miR-1266-5p, hsa-miR-1267, hsa-miR-127-5p, hsa-miR-1273h-5p, hsa-miR-1275, hsa-miR-1276, hsa-miR-1277-5p, hsa-miR-1281, hsa-miR-1285-3p, hsa-miR-1285-5p, hsa-miR-129-5p, hsa-miR-1295b-3p, hsa-miR-1295b-5p, hsa-miR-1304-3p, hsa-miR-1306-5p, hsa-miR-1307-3p, hsa-miR-130a-3p, hsa-miR-130b-3p, hsa-miR-130b-5p, hsa-miR-1343-3p, hsa-miR-137-3p, hsa-miR-138-2-3p, hsa-miR-142-5p, hsa-miR-1468-3p, hsa-miR-148b-3p,
hsa-miR-149-3p, hsa-miR-149-5p, hsa-miR-1537-5p, hsa-miR-15a-3p, hsa-miR-15a-5p, hsa-miR-15b-5p, hsa-miR-16-5p, hsa-miR-17-5p, hsa-miR-182-5p, hsa-miR-1827, hsa-miR-183-3p, hsa-miR-183-5p, hsa-miR-186-3p, hsa-miR-18a-3p, hsa-miR-1908-3p, hsa-miR-190a-3p, hsa-miR-1910-3p, hsa-miR-1911-3p, hsa-miR-1912-3p, hsa-miR-1914-3p, hsa-miR-192-5p, hsa-miR-193a-3p, hsa-miR-193b-3p, hsa-miR-194-3p, hsa-miR-195-5p,
hsa-miR-196a-3p, hsa-miR-196a-5p, hsa-miR-1972, hsa-miR-1976, hsa-miR-19a-3p, hsa-miR-19a-5p, hsa-miR-19b-1-5p, hsa-miR-19b-2-5p, hsa-miR-19b-3p, hsa-miR-202-5p, hsa-miR-204-3p, hsa-miR-2052, hsa-miR-2053, hsa-miR-20a-5p, hsa-miR-20b-3p, hsa-miR-20b-5p, hsa-miR-21-5p, hsa-miR-215-5p, hsa-miR-218-5p, hsa-miR-221-3p, hsa-miR-222-3p, hsa-miR-2276-3p, hsa-miR-23a-5p, hsa-miR-23b-5p, hsa-miR-24-3p,
hsa-miR-2467-3p, hsa-miR-25-3p, hsa-miR-26b-5p, hsa-miR-2861, hsa-miR-296-3p, hsa-miR-301a-3p, hsa-miR-301b-3p, hsa-miR-302a-3p, hsa-miR-302a-5p, hsa-miR-302b-3p, hsa-miR-302c-3p, hsa-miR-302d-3p, hsa-miR-302e, hsa-miR-30a-3p, hsa-miR-30a-5p, hsa-miR-30b-3p, hsa-miR-30c-1-3p, hsa-miR-30c-2-3p, hsa-miR-3120-3p, hsa-miR-3122, hsa-miR-3130-3p, hsa-miR-3130-5p, hsa-miR-3135b, hsa-miR-3148, hsa-miR-3153,
hsa-miR-3155a, hsa-miR-3155b, hsa-miR-3160-3p, hsa-miR-3162-3p, hsa-miR-3165, hsa-miR-3174, hsa-miR-3176, hsa-miR-3184-5p, hsa-miR-3187-3p, hsa-miR-3187-5p, hsa-miR-3189-3p, hsa-miR-3190-3p, hsa-miR-3190-5p, hsa-miR-3191-5p, hsa-miR-3192-5p, hsa-miR-3194-3p, hsa-miR-3199, hsa-miR-32-3p, hsa-miR-32-5p, hsa-miR-320a-3p, hsa-miR-320b, hsa-miR-320c, hsa-miR-320d, hsa-miR-323a-5p, hsa-miR-324-3p,
hsa-miR-324-5p, hsa-miR-325, hsa-miR-326, hsa-miR-330-3p, hsa-miR-330-5p, hsa-miR-331-3p, hsa-miR-337-3p, hsa-miR-340-5p, hsa-miR-342-3p, hsa-miR-345-5p, hsa-miR-34a-5p, hsa-miR-34c-5p, hsa-miR-3529-5p, hsa-miR-3612, hsa-miR-3613-3p, hsa-miR-363-3p, hsa-miR-3650, hsa-miR-3652, hsa-miR-365a-5p, hsa-miR-365b-5p, hsa-miR-3664-3p, hsa-miR-3665, hsa-miR-3666, hsa-miR-367-3p, hsa-miR-367-5p,
hsa-miR-3672, hsa-miR-3674, hsa-miR-3680-3p, hsa-miR-3689a-3p, hsa-miR-3689b-3p, hsa-miR-3689c, hsa-miR-3714, hsa-miR-372-3p, hsa-miR-373-3p, hsa-miR-374a-5p, hsa-miR-374b-5p, hsa-miR-375-3p, hsa-miR-376a-3p, hsa-miR-376b-3p, hsa-miR-377-5p, hsa-miR-379-5p, hsa-miR-382-5p, hsa-miR-383-3p, hsa-miR-3907, hsa-miR-3911, hsa-miR-3913-5p, hsa-miR-3922-3p, hsa-miR-3926, hsa-miR-3929, hsa-miR-410-3p,
hsa-miR-411-5p, hsa-miR-423-3p, hsa-miR-423-5p, hsa-miR-424-3p, hsa-miR-424-5p, hsa-miR-4252, hsa-miR-4257, hsa-miR-4261, hsa-miR-4267, hsa-miR-4284, hsa-miR-4294, hsa-miR-4295, hsa-miR-4297, hsa-miR-431-5p, hsa-miR-4314, hsa-miR-4318, hsa-miR-4330, hsa-miR-4418, hsa-miR-4422, hsa-miR-4423-5p, hsa-miR-4428, hsa-miR-4429, hsa-miR-4430, hsa-miR-4432, hsa-miR-4433a-3p,
hsa-miR-4434, hsa-miR-4447, hsa-miR-4452, hsa-miR-4455, hsa-miR-4456, hsa-miR-4457, hsa-miR-4470, hsa-miR-4472, hsa-miR-4478, hsa-miR-4481, hsa-miR-4482-3p, hsa-miR-4482-5p, hsa-miR-4485-5p, hsa-miR-4486, hsa-miR-4487, hsa-miR-449a, hsa-miR-449b-5p, hsa-miR-450a-1-3p, hsa-miR-450a-5p, hsa-miR-450b-5p, hsa-miR-4516, hsa-miR-4518, hsa-miR-451b, hsa-miR-452-3p, hsa-miR-4522,
hsa-miR-4524a-5p, hsa-miR-4524b-3p, hsa-miR-4524b-5p, hsa-miR-4525, hsa-miR-4529-5p, hsa-miR-4531, hsa-miR-4537, hsa-miR-454-3p, hsa-miR-454-5p, hsa-miR-4540, hsa-miR-455-3p, hsa-miR-4632-3p, hsa-miR-4638-5p, hsa-miR-4639-5p, hsa-miR-4643, hsa-miR-4646-5p, hsa-miR-4649-3p, hsa-miR-4649-5p, hsa-miR-4650-5p, hsa-miR-4651, hsa-miR-4653-3p, hsa-miR-4659a-5p, hsa-miR-4659b-5p, hsa-miR-4661-5p, hsa-miR-4663,
hsa-miR-4665-3p, hsa-miR-4665-5p, hsa-miR-4668-3p, hsa-miR-4668-5p, hsa-miR-4676-5p, hsa-miR-4680-5p, hsa-miR-4681, hsa-miR-4685-5p, hsa-miR-4696, hsa-miR-4699-3p, hsa-miR-4701-3p, hsa-miR-4717-5p, hsa-miR-4718, hsa-miR-4722-3p, hsa-miR-4722-5p, hsa-miR-4723-5p, hsa-miR-4726-3p, hsa-miR-4728-5p, hsa-miR-4731-5p, hsa-miR-4736, hsa-miR-4738-3p, hsa-miR-4738-5p, hsa-miR-4740-3p, hsa-miR-4743-5p, hsa-miR-4745-5p,
hsa-miR-4747-5p, hsa-miR-4753-3p, hsa-miR-4758-5p, hsa-miR-4759, hsa-miR-4766-5p, hsa-miR-4767, hsa-miR-4768-3p, hsa-miR-4772-3p, hsa-miR-4776-3p, hsa-miR-4786-5p, hsa-miR-4789-3p, hsa-miR-4789-5p, hsa-miR-4793-3p, hsa-miR-484, hsa-miR-485-5p, hsa-miR-489-3p, hsa-miR-490-3p, hsa-miR-493-5p, hsa-miR-495-5p, hsa-miR-497-5p, hsa-miR-498-5p, hsa-miR-4999-5p, hsa-miR-5001-3p, hsa-miR-500a-3p, hsa-miR-500a-5p,
hsa-miR-500b-3p, hsa-miR-501-3p, hsa-miR-5010-5p, hsa-miR-5011-5p, hsa-miR-502-3p, hsa-miR-503-3p, hsa-miR-503-5p, hsa-miR-504-3p, hsa-miR-504-5p, hsa-miR-507, hsa-miR-508-5p, hsa-miR-5089-5p, hsa-miR-509-3-5p, hsa-miR-509-5p, hsa-miR-512-3p, hsa-miR-5186, hsa-miR-5189-5p, hsa-miR-518c-5p, hsa-miR-5194, hsa-miR-5196-5p, hsa-miR-519d-3p, hsa-miR-520a-3p, hsa-miR-520b-3p, hsa-miR-520c-3p, hsa-miR-520d-3p,
hsa-miR-520d-5p, hsa-miR-520e-3p, hsa-miR-520g-3p, hsa-miR-520h, hsa-miR-524-5p, hsa-miR-526b-3p, hsa-miR-539-5p, hsa-miR-541-3p, hsa-miR-545-3p, hsa-miR-548aj-5p, hsa-miR-548as-3p, hsa-miR-548au-3p, hsa-miR-548aw, hsa-miR-548c-3p, hsa-miR-548e-5p, hsa-miR-548f-5p, hsa-miR-548g-5p, hsa-miR-548n, hsa-miR-548p, hsa-miR-548q, hsa-miR-548s, hsa-miR-548x-5p, hsa-miR-551b-5p, hsa-miR-557, hsa-miR-5571-5p,
hsa-miR-558, hsa-miR-5581-5p, hsa-miR-5583-3p, hsa-miR-5589-5p, hsa-miR-5590-3p, hsa-miR-5590-5p, hsa-miR-5691, hsa-miR-5692a, hsa-miR-5692b, hsa-miR-5692c, hsa-miR-5693, hsa-miR-5696, hsa-miR-5698, hsa-miR-5703, hsa-miR-5704, hsa-miR-575, hsa-miR-576-3p, hsa-miR-577, hsa-miR-579-3p, hsa-miR-593-3p, hsa-miR-6074, hsa-miR-6077, hsa-miR-608, hsa-miR-6086, hsa-miR-6089,
hsa-miR-612, hsa-miR-6124, hsa-miR-615-3p, hsa-miR-619-5p, hsa-miR-625-5p, hsa-miR-627-3p, hsa-miR-627-5p, hsa-miR-642a-3p, hsa-miR-642b-3p, hsa-miR-643, hsa-miR-646, hsa-miR-649, hsa-miR-6499-3p, hsa-miR-650, hsa-miR-6501-5p, hsa-miR-6506-5p, hsa-miR-6511a-5p, hsa-miR-6511b-5p, hsa-miR-6512-3p, hsa-miR-6513-5p, hsa-miR-6516-5p, hsa-miR-652-3p, hsa-miR-654-5p, hsa-miR-660-3p, hsa-miR-661,
hsa-miR-664a-3p, hsa-miR-664b-3p, hsa-miR-665, hsa-miR-6720-5p, hsa-miR-6721-5p, hsa-miR-6727-3p, hsa-miR-6729-5p, hsa-miR-6731-5p, hsa-miR-6733-5p, hsa-miR-6734-3p, hsa-miR-6734-5p, hsa-miR-6735-3p, hsa-miR-6736-3p, hsa-miR-6736-5p, hsa-miR-6738-5p, hsa-miR-6739-5p, hsa-miR-6741-3p, hsa-miR-6742-3p, hsa-miR-6746-5p, hsa-miR-6747-3p, hsa-miR-6749-5p, hsa-miR-6753-5p, hsa-miR-6756-5p, hsa-miR-6758-5p, hsa-miR-6764-3p,
hsa-miR-6766-5p, hsa-miR-6769a-5p, hsa-miR-6769b-5p, hsa-miR-6771-5p, hsa-miR-6774-5p, hsa-miR-6778-3p, hsa-miR-6779-5p, hsa-miR-6780a-5p, hsa-miR-6782-5p, hsa-miR-6783-3p, hsa-miR-6783-5p, hsa-miR-6785-5p, hsa-miR-6787-3p, hsa-miR-6788-5p, hsa-miR-6789-3p, hsa-miR-6791-3p, hsa-miR-6799-5p, hsa-miR-6805-3p, hsa-miR-6807-5p, hsa-miR-6808-5p, hsa-miR-6809-3p, hsa-miR-6811-5p, hsa-miR-6815-5p, hsa-miR-6823-5p, hsa-miR-6824-3p,
hsa-miR-6829-3p, hsa-miR-6830-5p, hsa-miR-6832-3p, hsa-miR-6833-5p, hsa-miR-6836-3p, hsa-miR-6837-5p, hsa-miR-6838-3p, hsa-miR-6838-5p, hsa-miR-6849-3p, hsa-miR-6852-5p, hsa-miR-6856-3p, hsa-miR-6856-5p, hsa-miR-6858-3p, hsa-miR-6860, hsa-miR-6864-3p, hsa-miR-6865-5p, hsa-miR-6867-5p, hsa-miR-6870-5p, hsa-miR-6878-5p, hsa-miR-6883-3p, hsa-miR-6883-5p, hsa-miR-6884-5p, hsa-miR-6888-5p, hsa-miR-6890-3p, hsa-miR-6893-5p,
hsa-miR-7106-5p, hsa-miR-7111-5p, hsa-miR-7113-5p, hsa-miR-7114-5p, hsa-miR-7159-3p, hsa-miR-7160-5p, hsa-miR-744-3p, hsa-miR-744-5p, hsa-miR-766-3p, hsa-miR-766-5p, hsa-miR-7703, hsa-miR-7847-3p, hsa-miR-7977, hsa-miR-802, hsa-miR-8052, hsa-miR-8055, hsa-miR-8064, hsa-miR-8069, hsa-miR-8080, hsa-miR-8085, hsa-miR-8485, hsa-miR-876-3p, hsa-miR-877-3p, hsa-miR-887-5p, hsa-miR-921,
hsa-miR-924, hsa-miR-92a-3p, hsa-miR-92b-3p, hsa-miR-93-3p, hsa-miR-93-5p, hsa-miR-939-3p, hsa-miR-940, hsa-miR-943, hsa-miR-98-5p, hsa-miR-99a-5p

microRNA set: U2-type prespliceosome assembly (GO:1903241)
